Organism: Homo sapiens
Source: Harmonizome dataset HMDB Metabolites of Enzymes
Set type: metabolite
Association: protein-metabolite associations by manual literature curation
Measurement: association by literature curation

Genes (60):
A4GALT ABCA7 ACER1 ACER2 ASAH1 ASAH2 ASAH2B B3GALT5 B3GNT5 B4GALT6 CD1A CD1B CD1C CD1D CD1E CERS1 CERS5 CERT1 CPTP ENPP7 GAL3ST1 GALC GBA1 GBA2 GBGT1
GLTP GLTPD2 GM2A GPAA1 KLRB1 LBP NPC2 PIGA PIGB PIGC PIGF PIGG PIGH PIGK PIGL PIGM PIGN PIGO PIGP PIGQ PIGS PIGT PIGU PIGV PIGW
PIGX PIGY PIGZ PLEKHA8 PLEKHA8P1 SMPD1 SMPD2 SMPD3 SMPD4 UGCG

Gene set: 3-O-Sulfogalactosylceramide (d18:1/14:0)
Link: http://www.hmdb.ca/metabolites/HMDB12312
